Dmrt2 (doublesex and mab-3 related transcription factor 2)
Mus musculus, RegNetwork

Targets (27):
- Myf5 (myogenic factor 5)
- Fxr1 (FMR1 autosomal homolog 1)
- Bclaf1 (BCL2-associated transcription factor 1)
- Ubap2l (ubiquitin-associated protein 2-like)
- Pax3 (paired box 3)
- Hnrnpm (heterogeneous nuclear ribonucleoprotein M)
- Actb (actin, beta)
- Krt78 (keratin 78)
- Iqgap1 (IQ motif containing GTPase activating protein 1)
- Actc1 (actin, alpha, cardiac muscle 1)
- Hnrnpab (heterogeneous nuclear ribonucleoprotein A/B)
- Mybbp1a (MYB binding protein (P160) 1a)
- Fxr2 (FMR1 autosomal homolog 2)
- Ccdc18 (coiled-coil domain containing 18)
- Prrc2a (proline-rich coiled-coil 2A)
- Hnrnpa1 (heterogeneous nuclear ribonucleoprotein A1)
- Krt77 (keratin 77)
- Rpl7 (ribosomal protein L7)
- Hnrnpd (heterogeneous nuclear ribonucleoprotein D)
- Rps3 (ribosomal protein S3)
- Hnrnph2 (heterogeneous nuclear ribonucleoprotein H2)
- Ddx21 (DExD box helicase 21)
- Hnrnpa2b1 (heterogeneous nuclear ribonucleoprotein A2/B1)
- Pdlim7 (PDZ and LIM domain 7)
- Hnrnpul2 (heterogeneous nuclear ribonucleoprotein U-like 2)
- Hnrnpf (heterogeneous nuclear ribonucleoprotein F)
- Pabpc1 (poly(A) binding protein, cytoplasmic 1)
